Organism: Rattus norvegicus
Source: Gene Ontology annotations
Aspect: molecular function
Evidence codes: IBA biological aspect of ancestor; IDA direct assay; IEA electronic annotation; ISO sequence orthology

Genes annotated directly (2):
- Gne: enables, IDA PMID:10497249; IDA PMID:9305887; IDA PMID:9305888; IEA; 2 more
- Nagk: enables, IEA; ISO

GO term: N-acylmannosamine kinase activity
Catalysis of the reaction: ATP + N-acyl-D-mannosamine = ADP + N-acyl-D-mannosamine 6-phosphate.
Identifier: GO:0009384
Parent terms: is a phosphotransferase activity, alcohol group as acceptor; is a carbohydrate kinase activity
